# Plagl2 (pleiomorphic adenoma gene-like 2)

Organism: Mus musculus
Source: DoRothEA, low-confidence levels D and E
Confidence scale: A (highest, curated) to E (lowest, predicted from motifs or co-expression)

Confidence E, positive mode of regulation (236):
AA986860, Aamdc, Abhd17b, Abt1, Acox1, Actb, Agpat3, Ahcy, Alg2, Aph1a, Arid1a, Atp1a1, Bag5, Bahd1, Bak1, Bend3, Brpf1, Brpf3, Casp3, Ccdc120, Ccnj, Ccnyl1, Cdh1, Cdk5r1, Cdpf1,
Cebpg, Cep170b, Champ1, Chrna10, Clcn5, Clint1, Clp1, Cluh, Cnot11, Cnot12, Commd10, Cracdl, Cramp1, Crb3, Crtap, Ctr9, Cyp27b1, Ddx28, Desi1, Dgcr8, Dnajc5, Eaf1, Ei24, Eif1ad, Elk1,
Eloa, Esrp2, Etv3, Exoc8, Faf2, Fam167a, Fasn, Fastkd5, Frat2, Frmd8, Gcc1, Gid8, Gng11, Gpn2, Gpr157, Gpr75, Gskip, Gtf3c4, Hic2, Hmgb3, Hmgcr, Homez, Hps6, Hs6st1, Igf2,
Ippk, Irf5, Isg20l2, Itga7, Kbtbd8, Kcnj14, Klf16, Klf5, Klhl36, Kmt2d, Larp1, Lcmt2, Letm1, Lmtk2, Lnx2, Lratd2, Mad2l1bp, Maob, Map3k9, Mapk13, Mars2, Mcl1, Med18, Med26, Meox2,
Metap2, Mgst3, Micos10, Mief1, Mon1b, Mta2, Mtf1, Myct1, N4bp1, Ncf2, Nectin1, Neu3, Niban2, Nip7, Nkiras2, Nras, Opa3, Orc1, P2rx5, Pde12, Pgam5, Pigs, Pitpna, Plekhg6, Plpp7,
Pmpca, Pnpo, Pofut1, Pogk, Polr1c, Ppp1ca, Prkcz, Proser1, Prrg4, Ptpn1, Ptrh2, Pygm, Rab11fip1, Rab11fip4, Ramac, Rbm15b, Rbm47, Rgp1, Ripk1, Rrp1b, Sack1f, Sack1g, Scamp2, Sec24c, Serpina3a,
Serpina3b, Serpina3c, Serpina3f, Serpina3g, Serpina3i, Serpina3j, Serpina3k, Serpina3m, Serpina3n, Sesn2, Sf3b4, Sfpq, Sftpc, Sgpl1, Sgpp2, Sh3bp5l, Slc25a44, Slc29a1, Slc35a2, Slc41a1, Slc52a3, Slc71a2, Smcr8, Snip1, Socs7,
Sowahc, Sparc, Spata2, Sptbn2, Spty2d1, Srcap, Srsf9, Stard7, Stk35, Stx8, Tada2b, Tet3, Tfam, Tfip11, Tlnrd1, Tm9sf4, Tmem102, Tmem127, Tmem164, Tmem248, Tmem86a, Trim14, Tspan3, Tuba1c, Tubb1,
Tubb4b, Twnk, Txlna, Ube2e2, Ubn1, Uck2, Usp22, Utp3, Vegfb, Vps37b, Wwc1, Yrdc, Ythdf1, Ythdf2, Zbed4, Zbtb39, Zbtb5, Zbtb7a, Zbtb7b, Zcchc3, Zcrb1, Zdhhc5, Zfp212, Zfp281, Zfp3,
Zfp317, Zfp324, Zfp629, Zfp65, Zfp746, Zfp763, Zfp78, Zfp9, Zfp956, Zfy1, Zfy2
